Organism: Bos taurus
Source: Gene Ontology annotations
Aspect: molecular function
Evidence codes: IBA biological aspect of ancestor; IEA electronic annotation; ISS sequence or structural similarity

Genes annotated directly (3):
- ACE (angiotensin I converting enzyme): enables, IEA; ISS; IBA
- ACE2 (angiotensin converting enzyme 2): enables, IEA
- ACE3 (angiotensin I converting enzyme 3): enables, IEA; IBA

GO term: peptidyl-dipeptidase activity
Catalysis of the release of C-terminal dipeptides from a polypeptide chain.
Identifier: GO:0008241
Parent terms: is a exopeptidase activity
